Organism: Mus musculus
Source: Gene Ontology annotations
Aspect: biological process
Evidence codes: IBA biological aspect of ancestor; IEA electronic annotation; IMP mutant phenotype; ISO sequence orthology; ISS sequence or structural similarity

Genes annotated directly (10):
- 2510009E07Rik (RIKEN cDNA 2510009E07 gene): involved in, ISS
- Rogdi (rogdi homolog): acts upstream of or within, IMP PMID:38172607
- Six3 (sine oculis-related homeobox 3): acts upstream of or within, IMP PMID:21525287
- Usp2 (ubiquitin specific peptidase 2): involved in, IMP PMID:23213472
- Nr1d2 (nuclear receptor subfamily 1, group D, member 2): involved in, IMP PMID:29723273
- Trp53 (transformation related protein 53): involved in, IMP PMID:24051492
- Gpr157 (G protein-coupled receptor 157): involved in, IMP PMID:27142930
- Gpr176 (G protein-coupled receptor 176): involved in, IMP PMID:26882873
- Csnk1e (casein kinase 1, epsilon): involved in, ISO; IEA
- Btbd9 (BTB domain containing 9): acts upstream of or within, IMP PMID:22678064 | involved in, IBA

Further genes annotated to more specific terms (28):
Ahcy, Ankfn1, Bloc1s6, Ciart, Cntnap2, Egr1, Gabrb3, Hcrtr2, Id2, Kcnd2, Kcnma1, Mapk10, Mc3r, Mta1, Mup1, Mup11, Mup2, Mup3, Mup4, Mup5, Naglu, Ncoa2, Ncor1, Nlgn3, Nms,
Npas2, Pln, Pten

GO term: circadian behavior
The specific behavior of an organism that recurs with a regularity of approximately 24 hours.
Identifier: GO:0048512
Synonyms: circadian rhythm behavior
Parent terms: is a rhythmic behavior; is a circadian rhythm
Child terms with annotated genes: circadian sleep/wake cycle process (4); circadian sleep/wake cycle (9); locomotor rhythm (25)
